Organism: Mus musculus
Source: miEAA, miRPathDB GO Biological process mature

microRNAs (3):
- mmu-miR-1a-3p
- mmu-miR-206-3p
- mmu-miR-222-3p

microRNA set: protein-containing complex localization
